tRNA-dihydrouridine47 synthase activity
Xenopus laevis, Gene Ontology annotations

Catalysis of the reaction: a 5,6-dihydrouracil47 in tRNA + NAD(P) = H+ + a uracil47 in tRNA + NAD(P)H.

Identifier: GO:0102265
Parent terms: is a tRNA dihydrouridine synthase activity
Aspect: molecular function
Evidence codes: IEA electronic annotation; ISS sequence or structural similarity

Genes annotated directly (1):
- dus3l.L (dihydrouridine synthase 3-like L homeolog): enables, IEA; ISS
